Phenotype: Osteoarthritis
Organism: Homo sapiens
Source: Human Phenotype Ontology gene annotations
Degeneration (wear and tear) of articular cartilage, i.e., of the joint surface. Joint degeneration may be accompanied by osteophytes (bone overgrowth), narrowing of the joint space, regions of sclerosis at the joint surface, or joint deformity.
Identifier: HP:0002758
Synonyms: Degenerative joint disease
Parent terms: is a Arthritis
Child terms with annotated genes: Premature osteoarthritis (10); Osteoarthritis of the elbow (1); Osteoarthritis of the small joints of the hand (6); Knee osteoarthritis (19); Hip osteoarthritis (20); Sacroiliac arthritis (1)

Genes with this phenotype in their diseases (47):
- ACAN (aggrecan): Spondyloepiphyseal dysplasia, Kimberley type (ORPHA:93283, very frequent); Short stature-advanced bone age-early-onset osteoarthritis syndrome (ORPHA:435804, occasional)
- AEBP1 (AE binding protein 1): Ehlers-Danlos syndrome, classic-like, 2 (OMIM:618000, 2/2)
- AIP (AHR interacting HSP90 co-chaperone): Acromegaly (ORPHA:963, very frequent)
- ANKH (ANKH inorganic pyrophosphate transport regulator): chondrocalcinosis 2 (OMIM:118600, 11/11); Familial calcium pyrophosphate deposition (ORPHA:1416, frequent)
- ASPN (asporin): osteoarthritis susceptibility 3 (OMIM:607850)
- ATP7B (ATPase copper transporting beta): Wilson disease (OMIM:277900)
- CANT1 (calcium activated nucleotidase 1): Desbuquois dysplasia 1 (OMIM:251450)
- CCN6 (cellular communication network factor 6): progressive pseudorheumatoid arthropathy of childhood (OMIM:208230)
- CLCN7 (Cl-/H+ antiporter 7): Albers-Schönberg osteopetrosis (ORPHA:53, very frequent)
- COL11A1 (collagen type XI alpha 1 chain): Marshall syndrome (ORPHA:560, frequent)
- COL11A2 (collagen type XI alpha 2 chain): Autosomal recessive otospondylomegaepiphyseal dysplasia (ORPHA:1427, occasional); Autosomal dominant otospondylomegaepiphyseal dysplasia (ORPHA:166100, frequent)
- COL1A1 (collagen type I alpha 1 chain): Classical Ehlers-Danlos syndrome (ORPHA:287, occasional)
- COL2A1 (collagen type II alpha 1 chain): Stickler syndrome type 1 (OMIM:108300, 18/22); Stickler syndrome type 1 (ORPHA:90653, frequent); Dysspondyloenchondromatosis (ORPHA:85198, frequent); 1 more
- COL5A1 (collagen type V alpha 1 chain): Ehlers-Danlos syndrome, classic type, 1 (OMIM:130000); Classical Ehlers-Danlos syndrome (ORPHA:287, occasional)
- COL5A2 (collagen type V alpha 2 chain): Classical Ehlers-Danlos syndrome (ORPHA:287, occasional)
- COL9A1 (collagen type IX alpha 1 chain): Multiple epiphyseal dysplasia due to collagen 9 anomaly (ORPHA:166002, occasional); epiphyseal dysplasia, multiple, 6 (OMIM:614135, 2/2)
- COL9A2 (collagen type IX alpha 2 chain): Multiple epiphyseal dysplasia due to collagen 9 anomaly (ORPHA:166002, occasional)
- COL9A3 (collagen type IX alpha 3 chain): epiphyseal dysplasia, multiple, 3 (OMIM:600969); Multiple epiphyseal dysplasia due to collagen 9 anomaly (ORPHA:166002, occasional)
- COMP (cartilage oligomeric matrix protein): Pseudoachondroplasia (ORPHA:750, frequent); pseudoachondroplasia (OMIM:177170, 11/16); Multiple epiphyseal dysplasia type 1 (ORPHA:93308, occasional)
- EMILIN1 (elastin microfibril interfacer 1): neuronopathy, distal hereditary motor, autosomal dominant 10 (OMIM:620080, 1/3)
- F8 (coagulation factor VIII): hemophilia A (OMIM:306700)
- F9 (coagulation factor IX): hemophilia B (OMIM:306900)
- FGFR3 (fibroblast growth factor receptor 3): Hypochondroplasia (ORPHA:429, occasional)
- GBA1 (glucosylceramidase beta 1): Gaucher disease type 1 (ORPHA:77259, occasional)
- GHR (growth hormone receptor): Laron syndrome (ORPHA:633, occasional)
- GNAS (GNAS complex locus): Progressive osseous heteroplasia (ORPHA:2762, occasional)
- GPR101 (G protein-coupled receptor 101): Acromegaly (ORPHA:963, very frequent)
- HGD (homogentisate 1,2-dioxygenase): Alkaptonuria (ORPHA:56, very frequent)
- HPGD (15-hydroxyprostaglandin dehydrogenase): Cranio-osteoarthropathy (ORPHA:1525, frequent)
- LMNA (lamin A/C): Hutchinson-Gilford progeria syndrome (ORPHA:740, occasional)
- MATN3 (matrilin 3): osteoarthritis (OMIM:140600)
- MEFV (MEFV innate immunity regulator, pyrin): Familial Mediterranean fever (ORPHA:342, occasional)
- MMP13 (matrix metallopeptidase 13): spondyloepimetaphyseal dysplasia, Missouri type (OMIM:602111)
- NGF (nerve growth factor): hereditary sensory and autonomic neuropathy type 5 (OMIM:608654, 1/3)
- PFN1 (profilin 1): Paget disease of bone 7 (OMIM:621600, 1/1)
- PHEX (phosphate regulating endopeptidase X-linked): X-linked dominant hypophosphatemic rickets (OMIM:307800)
- SCARB2 (scavenger receptor class B member 2): Gaucher disease type 1 (ORPHA:77259, occasional)
- SLC40A1 (solute carrier family 40 member 1): hemochromatosis type 4 (OMIM:606069, 2/20)
- SMAD2 (SMAD family member 2): Loeys-Dietz syndrome 6 (OMIM:619656, 2/2)
- SMAD3 (SMAD family member 3): Aneurysm-osteoarthritis syndrome (ORPHA:284984, frequent); aneurysm-osteoarthritis syndrome (OMIM:613795, 33/63)
- STT3A (STT3 oligosaccharyltransferase complex catalytic subunit A): congenital disorder of glycosylation, type Iw, autosomal dominant (OMIM:619714, 4/15)
- TGFB3 (transforming growth factor beta 3): Rienhoff syndrome (OMIM:615582, 2/43)
- TNFRSF11B (TNF receptor superfamily member 11b): Familial calcium pyrophosphate deposition (ORPHA:1416, frequent)
- TRPS1 (transcriptional repressor GATA binding 1): trichorhinophalangeal syndrome type I (OMIM:190350)
- UFSP2 (UFM1 specific peptidase 2): Hip dysplasia, Beukes type (ORPHA:2114, very frequent); hip dysplasia, Beukes type (OMIM:142669)
- ZMPSTE24 (zinc metallopeptidase STE24): Hutchinson-Gilford progeria syndrome (ORPHA:740, occasional)
- ZNF687 (zinc finger protein 687): Paget disease of bone 6 (OMIM:616833)

Further genes annotated to more specific terms (21):
- ANKRD55 (ankyrin repeat domain 55)
- CD247 (CD247 molecule)
- DDRGK1 (DDRGK domain containing 1)
- FBN1 (fibrillin 1)
- FRZB (frizzled related protein)
- GDF5 (growth differentiation factor 5)
- HLA-B (major histocompatibility complex, class I, B)
- IL2RA (interleukin 2 receptor subunit alpha)
- IL2RB (interleukin 2 receptor subunit beta)
- KIF22 (kinesin family member 22)
- LRRC7 (leucine rich repeat containing 7)
- MAN2B2 (mannosidase alpha class 2B member 2)
- MIR140 (microRNA 140)
- PRG4 (proteoglycan 4)
- PTPN2 (protein tyrosine phosphatase non-receptor type 2)
- PTPN22 (protein tyrosine phosphatase non-receptor type 22)
- SLC26A2 (solute carrier family 26 member 2)
- STAT4 (signal transducer and activator of transcription 4)
- TFR2 (transferrin receptor 2)
- TRAPPC2 (trafficking protein particle complex subunit 2)
- TRPV4 (transient receptor potential cation channel subfamily V member 4)
